# negative regulation of apoptotic process involved in metanephric collecting duct development (GO:1900215)

Organism: Mus musculus
Source: miEAA, GO Annotations indirect mature

microRNAs (8):
mmu-miR-879-5p mmu-miR-760-3p mmu-miR-129-5p mmu-miR-3470a mmu-miR-485-5p mmu-miR-1962 mmu-miR-335-3p mmu-miR-344g-3p
